GO term: glomerular endothelium fenestra
Species: Macaca mulatta
Database: Gene Ontology annotations
Description: A large plasma membrane-lined circular pore that perforates the flattened glomerular endothelium and, unlike those of other fenestrated capillaries, is not spanned by diaphragms; the density and size of glomerular fenestrae account, at least in part, for the high permeability of the glomerular capillary wall to water and small solutes.
Identifier: GO:0036053
Synonyms: GEnC fenestration; glomerular endothelial cell fenestration
Parent terms: is a pore complex
Aspect: cellular component
Evidence codes: ISS sequence or structural similarity

Genes annotated directly (1):
- CD34 (CD34 molecule): part of, ISS
